Organism: Xenopus laevis
Source: Alliance of Genome Resources disease annotations
Evidence codes: IEA electronic annotation

Associated genes (2):
- dock2.L (dedicator of cytokinesis 2 L homeolog): implicated via orthology, IEA based on DOCK2 (Hsa)
- dock2.S (dedicator of cytokinesis 2 S homeolog): implicated via orthology, IEA based on DOCK2 (Hsa)

Disease: immunodeficiency 40
A combined T cell and B cell immunodeficiency characterized by reduced T-cell number and function, with variable defects in B-cell and NK-cell function resulting in onset in early childhood of invasive bacterial and viral infections that has material basis in homozygous or compound heterozygous mutation in the DOCK2 gene on chromosome 5q35.1.
Identifier: DOID:0111951
Synonyms: DOCK2 deficiency; IMD40
Parent terms: is a autosomal recessive disease; is a combined T cell and B cell immunodeficiency
